Set: abnormality of the spleen
Species: Homo sapiens
Database: Harmonizome dataset HPO Gene-Disease Associations
Description: An abnormality of the spleen. (Human Phenotype Ontology, HP_0001743)
Link: http://compbio.charite.de/hpoweb/showterm?id=HP:0001743
Set type: phenotype
Association: gene-phenotype associations by mapping disease genes to disease phenotypes
Measurement: association by data aggregation

Genes (300):
A2ML1, ABCA1, ABCB11, ABCB4, ABCD3, ABCG5, ABCG8, ACVR2B, ADA, ADA2, AGA, AGPAT2, AIRE, AKR1D1, AKT1, ALAS2, ALDOA, ALG1, ALMS1, ANK1, AP3B1, APOA1, APOC2, APOE, ARSB,
ARVCF, ASAH1, ATM, ATP8B1, ATRX, B9D1, B9D2, BCL11A, BCL2, BCL6, BPGM, BRAF, BSCL2, BTD, C4A, CA2, CALR, CARD11, CASP10, CASP8, CASR, CAV1, CAVIN1, CC2D2A, CCBE1,
CCDC39, CCND1, CD19, CD27, CD40LG, CD81, CDAN1, CDIN1, CEP290, CHD7, CLCN7, CLDN1, COG4, COMT, COX4I2, CPOX, CR2, CSF3R, CTC1, CTNS, CTSA, CTSK, CYBA, CYBB, CYP7B1,
DCLRE1C, DGUOK, DHCR24, DHCR7, DKC1, DNAI1, DNASE1L3, DOLK, DPM1, ERCC6, ERCC8, ESCO2, F5, FAH, FAM111A, FAS, FASLG, FAT4, FERMT3, FGA, FGB, FGFR2, FGG, FMO3, FOXF1,
FUCA1, G6PC3, GAA, GABRD, GALE, GATA1, GATA2, GBA1, GBE1, GDF1, GFI1B, GLB1, GNE, GNPTAB, GNS, GP1BA, GP1BB, GPC3, GPC4, GPD1, GPI, GUSB, HBA1, HBA2, HBB,
HBG1, HBG2, HEXB, HFE, HGSNAT, HIRA, HK1, HLA-B, HLA-DRB1, HMGA2, HPGD, HSD3B7, HYLS1, ICOS, IDS, IDUA, IFIH1, IFT172, IGHV4-34, IL10, IL12RB2, IL1RN, IL23R, IL2RA, IL2RG,
IL6, IL7R, INPP5E, INPPL1, ITCH, ITK, JAK2, KAT6B, KCNAB2, KLF1, KRAS, LBR, LCAT, LEMD3, LIG4, LIPA, LMNA, LPIN2, LPL, LRBA, LYST, LYZ, MAN2B1, MCM4, MEFV,
MIF, MKS1, MMUT, MPL, MS4A1, MVK, MYCN, MYD88, NAGLU, NBEAL2, NCF1, NCF2, NCF4, NEK8, NEU1, NFKB2, NHP2, NLRP3, NOD2, NOP10, NOTCH1, NOTCH2, NPC1, NPC2, NPHP3,
NRAS, OCLN, OTC, PDGFRA, PEPD, PEX2, PEX7, PHKG2, PHYH, PIEZO1, PIGM, PIK3CA, PIK3CD, PKHD1, PKLR, PNP, PRDM16, PRF1, PRKCD, PSAP, PSMB8, PTEN, PTPN11, PTPRC, RAB23,
RAB27A, RAF1, RAG1, RAG2, RARB, RBM8A, RIT1, RMRP, RNASEH2A, RNASEH2C, RPGRIP1, RPGRIP1L, RPSA, RTEL1, SC5D, SCARB2, SEC23B, SGSH, SH2B3, SH2D1A, SKI, SLC17A5, SLC29A3, SLC39A4, SLC4A1,
SLC7A7, SLCO2A1, SMPD1, SNX10, SOS1, SOX10, STAT4, STEAP3, STIM1, STRA6, STX11, STXBP2, SUMF1, TALDO1, TBX1, TBXAS1, TCIRG1, TCTN2, TERC, TERT, TET2, TGFB1, THPO, TINF2, TLR4,
TMEM216, TMEM231, TMEM67, TNFRSF13B, TNFRSF13C, TNFRSF1A, TNFSF11, TNFSF12, TP53, TPI1, TREX1, UFD1, UMPS, UNC13D, UROS, USB1, VPS13A, VPS45, WDPCP, WNT3, WRAP53, WT1, XIAP, ZAP70, ZIC3
